microRNA set: UGGGAUC
Species: Homo sapiens
Database: miEAA, miRBase Seed family mature

microRNAs (2):
hsa-miR-450b-3p, hsa-miR-769-3p
